Gene list: positive regulation of transcription involved in G1/S transition of mitotic cell cycle (GO:0071931)
Species: Saccharomyces cerevisiae
Database: YeastEnrichr library GO Biological Process 2018
Set type: genes annotated to a Gene Ontology biological process

Genes (11):
ASP1, ASP3-1, ASP3-2, ASP3-3, ASP3-4, MBP1, RME1, SPT6, SWI4, SWI6, XBP1
